Organism: Rattus norvegicus
Source: miEAA, miRWalk GO mature

microRNAs (3):
- rno-miR-1-3p
- rno-miR-15b-5p
- rno-miR-16-5p

microRNA set: GO0001656 metanephros development
